supernumerary spleens
Homo sapiens, Harmonizome dataset HPO Gene-Disease Associations

The presence of two or more accessory spleens. (Human Phenotype Ontology, HP_0009799)

Link: http://compbio.charite.de/hpoweb/showterm?id=HP:0009799
Set type: phenotype
Association: gene-phenotype associations by mapping disease genes to disease phenotypes
Measurement: association by data aggregation

Genes (10):
- CCDC39 (coiled-coil domain 39 molecular ruler complex subunit)
- ESCO2 (establishment of sister chromatid cohesion N-acetyltransferase 2)
- GDF1 (growth differentiation factor 1)
- GPC3 (glypican 3)
- HYLS1 (HYLS1 centriolar and ciliogenesis associated)
- MKS1 (MKS transition zone complex subunit 1)
- MYCN (MYCN proto-oncogene, bHLH transcription factor)
- NPHP3 (nephrocystin 3)
- RAB23 (RAB23, member RAS oncogene family)
- ZIC3 (Zic family zinc finger 3)
